Organism: Aspergillus nidulans FGSC A4
Source: Gene Ontology annotations
Aspect: biological process
Evidence codes: IBA biological aspect of ancestor; IEA electronic annotation

Genes annotated directly (3):
- ANIA_00874 (polynucleotide adenylyltransferase PAP1): involved in, IEA
- ANIA_05694 (protein cutB): involved in, IBA
- ANIA_03442 (uncharacterized protein): involved in, IBA

Further genes annotated to more specific terms (40):
- ANIA_00745 (rRNA 2'-O-methyltransferase fibrillarin family protein)
- ANIA_00809 (DNA-directed RNA polymerase II core subunit RPO21)
- ANIA_00951 (tRNase Z)
- ANIA_01319 (uncharacterized protein)
- ANIA_01508 (HVSL domain-containing protein)
- ANIA_02049 (uncharacterized protein)
- ANIA_02153 (3' exoribonuclease family protein)
- ANIA_03038 (rRNA 2'-O-methyltransferase fibrillarin-like protein)
- ANIA_03657 (exosome catalytic subunit DIS3)
- ANIA_03812 (exosome non-catalytic core subunit SKI6)
- ANIA_04617 (exosome non-catalytic core subunit RRP40)
- ANIA_04723 (ATP-dependent RNA helicase SUV3)
- ANIA_04799 (RNA-binding protein)
- ANIA_05001 (uncharacterized protein)
- ANIA_05124 (putative mRNA cleavage factor complex component Pcf11)
- ANIA_06074 (putative polyadenylation factor subunit CstF64)
- ANIA_06111 (exosome non-catalytic core subunit RRP45)
- ANIA_06142 (nuclear cap-binding protein subunit CBC2)
- ANIA_06244 (exosome non-catalytic core subunit RRP42)
- ANIA_06266 (small subunit rRNA maturation protein TSR1)
- ANIA_07566 (RNA exonuclease)
- ANIA_07665 (putative exosome complex subunit Rrp46)
- ANIA_08045 (cleavage and polyadenylation specificity factor subunit 5)
- ANIA_08276 (Nrd1 complex RNA-binding subunit)
- ANIA_10348 (oligoribonuclease)
- ANIA_10406 (exosome non-catalytic core subunit RRP4)
- ANIA_10924 (tRNA adenylyltransferase)
- ANIA_11224 (ribonuclease III)
- ANIA_11250 (exosome non-catalytic core subunit CSL4)
- cbf5 (pseudouridine synthase swoC)
- clp1
- nop58 (RNA-processing protein NOP58)
- pfs2
- pxr1 (telomerase inhibitor/ribosome biogenesis protein PXR1)
- rex3 (protein rex3)
- rna14 (cleavage polyadenylation factor subunit RNA14)
- rps21 (40S ribosomal protein eS21)
- sik1 (snoRNP complex protein NOP56)
- ssuA (RNA polymerase II subunit A C-terminal domain phosphatase)
- yth1 (cleavage polyadenylation factor RNA-binding subunit YTH1)

GO term: RNA 3'-end processing
Any process involved in forming the mature 3' end of an RNA molecule.
Identifier: GO:0031123
Synonyms: RNA 3' end processing
Parent terms: is a RNA processing
Child terms with annotated genes: mitochondrial RNA 3'-end processing (2); mRNA 3'-end processing (14); rRNA 3'-end processing (13); sno(s)RNA 3'-end processing (15); snRNA 3'-end processing (10); tRNA 3'-end processing (2); regulatory ncRNA 3'-end processing (1); co-transcriptional RNA 3'-end processing, cleavage and polyadenylation pathway (5)
